Organism: Homo sapiens
Source: Enrichr library GeDiPNet 2023
Set type: genes associated with a disease
Resource: http://gedipnet.bicnirrh.res.in/

Genes (9):
UGT1A10, UGT1A1, UGT1A5, UGT1A9, UGT1A7, UGT1A6, UGT1A4, UGT1A8, UGT1A3

Gene set: Lucey-Driscoll Syndrome
